Organism: Mus musculus
Source: MSigDB 2026.2.Mm, GO biological process

Members (5):
- Abcc8 (ATP-binding cassette, sub-family C member 8)
- Chga (chromogranin A)
- Hrc (histidine rich calcium binding protein)
- Npr3 (natriuretic peptide receptor 3)
- Pawr (pro-apoptotic WT1 regulator)

Gene set: GOBP_POSITIVE_REGULATION_OF_RELAXATION_OF_MUSCLE
positive regulation of relaxation of muscle
Exact source: GO:1901079
